HOUSEHOLD INCOME
Homo sapiens, Enrichr library GWAS Catalog 2025

Set type: genes mapped to variants associated with a trait
Resource: https://www.ebi.ac.uk/gwas

Genes (33):
- GLCCI1 (glucocorticoid induced 1)
- ERBB4 (erb-b2 receptor tyrosine kinase 4)
- LONRF2 (LON peptidase N-terminal domain and ring finger 2)
- ADD1 (adducin 1)
- CASC3 (CASC3 exon junction complex subunit)
- PDCL3 (phosducin like 3)
- NMS (neuromedin S)
- CDC14B (cell division cycle 14B)
- NDUFA2 (NADH:ubiquinone oxidoreductase subunit A2)
- ELOVL7 (ELOVL fatty acid elongase 7)
- BARHL2 (BarH like homeobox 2)
- MAPT (microtubule associated protein tau)
- FASTKD5 (FASTK mitochondrial RNA regulator 5)
- CHST10 (carbohydrate sulfotransferase 10)
- APEH (acylaminoacyl-peptide hydrolase)
- CELF4 (CUGBP Elav-like family member 4)
- GIP (gastric inhibitory polypeptide)
- UBOX5 (U-box domain containing 5)
- UMAD1 (UBAP1-MVB12-associated (UMA) domain containing 1)
- ST3GAL3 (ST3 beta-galactoside alpha-2,3-sialyltransferase 3)
- MARCKS (myristoylated alanine rich protein kinase C substrate)
- ARAP3 (ArfGAP with RhoGAP domain, ankyrin repeat and PH domain 3)
- KANSL1 (KAT8 regulatory NSL complex subunit 1)
- ROPN1 (rhophilin associated tail protein 1)
- RNF123 (ring finger protein 123)
- AFF3 (ALF transcription elongation factor 3)
- NDUFAF2 (NADH:ubiquinone oxidoreductase complex assembly factor 2)
- ZNF507 (zinc finger protein 507)
- LRRN2 (leucine rich repeat neuronal 2)
- FARP1 (FERM, ARH/RhoGEF and pleckstrin domain protein 1)
- LYL1 (LYL1 basic helix-loop-helix family member)
- ZSWIM6 (zinc finger SWIM-type containing 6)
- KMT2E (lysine methyltransferase 2E (inactive))
